Organism: Homo sapiens
Source: miEAA, NPInter precursor

microRNAs (1):
hsa-mir-98

microRNA set: RP11-307C12.11
